MYO5B
Homo sapiens, miEAA, NPInter mature

microRNAs (7):
hsa-miR-3171, hsa-miR-3134, hsa-miR-4306, hsa-miR-148b-3p, hsa-miR-202-3p, hsa-miR-3120-3p, hsa-miR-185-3p
